Organism: Rattus norvegicus
Source: miEAA, GO Annotations indirect mature

microRNAs (1):
- rno-miR-290

microRNA set: Golgi vesicle budding (GO:0048194)
